CD2BP2
Homo sapiens, miEAA, miRTarBase mature

microRNAs (6):
hsa-let-7b-5p, hsa-miR-124-3p, hsa-miR-3679-3p, hsa-miR-484, hsa-miR-615-3p, hsa-miR-92a-3p
